Organism: Mus musculus
Source: Enrichr library Allen Brain Atlas
Set type: genes expressed above or below the brain average in a brain structure
Resource: http://www.brain-map.org/

Up-regulated or higher (301):
Acadl, Adora3, Aff4, Aida, Ak7, Amigo2, Amigo3, Apoh, Arhgap5, Arhgef15, Arl10, Asb4, Asgr2, Asl, Atp2a3, B3galnt2, B3gnt5, Baiap3, Batf, Bnc2, Btnl9, C11ORF74, C19ORF40, C1ORF112, C21ORF2,
C3ORF58, C8g, C9ORF89, Ca9, Calb2, Calcb, Calcr, Carmil3, Casp9, Casq2, Cbfb, Cbln3, Ccdc17, Ccdc180, Ccl1, Ccl28, Cd151, Cd83, Cdc7, Cdh15, Cdkl1, Cdx4, Ceacam1, Cfap100, Cfl2,
Chat, Chd7, Chn2, Chst8, Cidec, Clcnkb, Cldn7, Clu, Cnga2, Col18a1, Coxfa4l2, Crebl2, Crygb, Cubn, Cul4b, Cygb, Cyth3, Cyth4, Ddc, Degs1, Dgcr2, Dipk1c, Dkk1, Dnhd1, Dock6,
Drc11, Drd5, Dusp22, En1, En2, Enkur, Enpp4, Ephb1, Errfi1, Esr1, Exd1, Exph5, Eya3, Fam107a, Fam120c, Fam3b, Fam47c, Fchsd1, Fen1, Fgf7, Fignl1, Fto, Gabrq, Galm, Gapt,
Gdf10, Gdpd2, Gja5, Gjd3, Gkap1, Glb1, Glra2, Glra3, Gnai2, Gng13, Gpc5, Gpr63, Grb10, Gsto2, Ngb, Hbegf, Heatr5a, Hectd3, Higd1a, Hmgcll1, Hnrnpr, Hpse, Ibsp, Icmt, Il12a,
Il18rap, Irx4, Isl2, Itga8, Itpkb, Jag2, Jak1, Kcnb2, Kcnj1, Kcnk5, KIAA1024L, Kif16b, Kitl, Klhl1, Klk10, Klk14, Krt39, Larp4, Lhx1, Lilrb4a, Lims1, LOC100507656, Lrrc23, Lrrc36, Lrrc43,
Lrrtm2, Ltbp1, Mab21l1, Maoa, Mapkapk3, Ebf3, Mcam, Mcoln3, Mecp2, Mettl16, Mgat4c, Mmp24, Mnx1, Msn, Msto1, Myo1e, Naxe, Nbr1, Ncam1, Neurod1, Nfatc2, Ngfr, Nhej1, Nnat, Nova1,
Nphs1, Nsun4, Nt5c1a, Ntn1, Nup210l, Oas2, Ocrl, Oprl1, Panx1, Pappa2, Paqr6, Pard3b, Parvb, Pax5, Pcdhgc4, Pcp2, Pcsk6, Pdcl2, Peg10, Pgm1, Plce1, Plpp4, Plxdc1, Pnck, Poglut1,
Polg2, Ppef1, Ppil6, Prdm16, Prkaa1, Prmt2, Psmb9, Ptov1, Ptprc, Ptprm, Pth, Pygl, Rab9b, Rac3, Rbm4, Rdm1, Rgs17, Rimklb, Ripor3, Rpain, Rpgrip1l, Rps18, Rps20, RPS4Y1, Rps8,
Rtkn2, Rwdd2a, S100a13, S100a9, Samd4, Saxo4, Scgb3a1, Scrt2, Sema7a, Serpine2, Sh2d6, Slc18a2, Slc1a6, Slc26a3, Slc29a2, Slc2a2, Slc4a4, Slc6a11, Slc6a2, Slc6a4, Slc7a7, Slc9a3, Smad9, Sncg, Sod1,
Spag11b, Spata18, Spats1, Sqle, Stag2, Stbd1, Stk17b, Stk24, Ston2, Styxl2, Me1, Tcp11x2, Tekt1, Tgif1, Timp4, Tjp2, Tmem117, Tmem212, Tmem41a, Tmem47, Tmx1, Tmx3, Tnni3, Tph2, Trhr,
Trim36, Trpv6, Tsen15, Tspan6, Ttc16, Ttc21a, Ttll10, Ttll5, Ubfd1, Ugt2a2, Unc5cl, Usp6nl, Vsx1, Vwa5b2, Washc4, Wdpcp, Wdr54, Wdr59, Wnt4, Wnt6, Yipf2, Zcchc4, Zfp219, ZNF483, ZNF688,
ZNF773

Down-regulated or lower (300):
Or56a3, Xirp2, Pate2, Pah, Atp10b, Dera, Rybp, Rtn4rl1, Tex28, C19ORF25, Gprasp3, Slf1, Foxg1, Krt15, OR4C45, Zfp42, Ltf, OR2T8, Or2t6, Marco, Bhlha15, Cyp26a1, Plac1, Timm22, Arhgap30,
Cmpk1, Mgat1, Pgm2, Nudt1, UGT1A3, Mrps31, Fgd2, Trib3, Top3b, Gbp7, Ttl, Rpl3l, Eefsec, A3galt2, Ap4m1, Entpd5, Wdr86, Ftcd, Tox3, Srbd1, Acot8, Limk1, Atp11b, Cd86, Htr3a,
Sds, Grhl1, Zdhhc4, Cnot8, Klrg1, Tmem79, Asb6, Alpi, Angel2, Hyal3, Terb1, Gask1a, Slamf7, KIAA1751, Slc2a9, Smpd4, Krt8, Myl6b, C11ORF24, Fancb, Ciao3, Tcl1, Cabp2, Thpo, ZNF616,
Epha7, Crym, C14ORF39, Dtnbp1, Bmp4, Cfap68, Rnf121, Carm1, Trmt6, Htr2b, Wdr36, Vps13c, Exoc5, Setdb2, Sectm1b, Bcl7c, Rnf144b, Azin1, Taf7l, Qprt, Lbr, Dscam, Ndc80, Casp8ap2, CYP3A5,
Egr4, Lair1, Maml3, Uqcrq, Hgfac, Ccs, Sfxn2, Cenpo, Galnt4, UGT2B28, Pip, Cxcl10, Mkrn1, Actn4, Aknad1, Dennd10, Proc, Gpx8, Fgl1, Pnliprp2, Tnfaip8l1, Ticam1, Cox16, Adamts15, Phospho2,
Gtf3c5, Serp1, Alg9, Cxcl17, Socs6, Nmt2, Vps16, Mcm8, Homer2, Adam11, Sec63, Adpgk, Nt5c, Paics, Tnfaip2, Arl15, Trpm6, Tll2, Adm, Cnot6l, Vma22, Mpg, Chst4, Zxdc, Slc13a1,
ISY1-RAB43, Mypn, Ccdc182, Galc, Arl14, Zdhhc6, Emcn, Vkorc1, Cinp, Twf2, Bcl2l2, Heatr1, Acvr1c, Adam21, Pwp1, Bnip2, Fars2, ZNF446, Sav1, Abl2, Cd226, Peli1, Surf6, Magt1, Mical2,
Hbs1l, Med27, C19ORF47, Zfp507, C11ORF94, Farp2, Dhx8, Fhl5, Comt, Artn, Rhebl1, Cacng1, Eaf2, Rcc1l, Hao2, Lmo7, Ugt3a1, Mmp11, Sult1c2, Il34, Sntb2, Cop1, Proz, Cdc42ep2, Fxyd1,
Abcf1, Clec4g, Rad51ap1, Map3k11, Col4a4, Fam53a, Rin2, Slc25a32, Sidt1, Hsd3b7, Dhfr, Tram2, Dcp1b, C10ORF88, Lancl2, Naa16, Nras, Krtcap2, Eif2s1, Nup155, Ctsk, Nrarp, Vps72, ZNF623, Slc44a3,
Kmt5c, Rmnd1, Yap1, Rnf2, Ebp, Fxyd5, Pigw, C1qtnf7, Anxa13, Cyth2, Fance, Inmt, St6galnac2, Npbwr1, Matn2, Tmem196, DEFB116, Tmem160, Rfc4, Duoxa1, Efcab7, Rbm45, E2f2, Dmbt1, Prdm9,
Rab27a, Thrb, Neurl4, Gp6, Spryd4, Twsg1, Il18bp, Dpm3, Rnf167, Inhbc, Slc26a2, Zbtb33, Col19a1, Ercc8, Unc45a, Fzd2, Ssh1, Plek, Ppef2, Adi1, Ccrl2, Tgm6, Wipf1, Itih1, Prrx1,
Il6ra, Tipin, Pla1a, Get4, Ddn, Tgfb3, Neurl2, Shmt1, Arhgap25, Fgf3, Zbed3, Xkr8, Tapbpl, Matn4, Ern2, Vps4a, Mtfr1, Csrnp2, Plpp2, Clec4a2, Cldn6, Rala, Slc4a1, Gnrhr, Mbl2

Gene list: mantle zone of the PBC
